# DESOGESTREL

Organism: Homo sapiens
Source: DSigDB
Evidence: approved drug, PubChem bioassay activity

Targets (5):
- AR (androgen receptor): Ratio Potency (uM) 0.239145 uM; Potency 0.9439 uM; Ratio Potency (uM) 1.89959 uM; AR Potency (uM) 23.7101 uM
- ESR1 (estrogen receptor 1): Potency 1.8834 uM; Potency 2.3914 uM; Ratio Potency (uM) 4.41471 uM
- GMNN (geminin DNA replication inhibitor): Potency 13.3359 uM
- PGR (progesterone receptor)
- SHBG (sex hormone binding globulin): Kd 0.25119 uM
